Gene list: heme oxidation (GO:0006788)
Species: Danio rerio
Database: FishEnrichr library GO Biological Process GeneRIF Predicted zscore
Set type: genes predicted for the term from their co-expression with genes already linked to it

Genes (68):
- jak2a (Janus kinase 2a)
- pgrmc1 (progesterone receptor membrane component 1)
- rab5c (RAB5C, member RAS oncogene family)
- ifih1 (interferon induced with helicase C domain 1)
- iars1 (isoleucyl-tRNA synthetase 1)
- egfl7 (EGF like domain multiple 7)
- fam53b (family with sequence similarity 53 member B)
- aqp1a.1 (aquaporin 1 (Colton blood group) a, tandem duplicate 1)
- slc31a1 (solute carrier family 31 member 1)
- gadd45aa (growth arrest and DNA damage inducible alpha a)
- tnfb (tumor necrosis factor b (TNF superfamily, member 2))
- dio1 (iodothyronine deiodinase 1)
- gfi1b (growth factor independent 1B transcriptional repressor)
- csf3a (colony stimulating factor 3 (granulocyte) a)
- cdk1 (cyclin dependent kinase 1)
- vegfc (vascular endothelial growth factor c)
- smad1 (SMAD family member 1)
- slc7a7 (solute carrier family 7 member 7)
- snx5 (sorting nexin 5)
- sod1 (superoxide dismutase 1, soluble)
- usb1 (U6 snRNA biogenesis 1)
- il4r.1 (interleukin 4 receptor, tandem duplicate 1)
- klf17 (KLF transcription factor 17)
- tmem88a (transmembrane protein 88 a)
- rab5ab (RAB5A, member RAS oncogene family, b)
- tfr2 (transferrin receptor 2)
- gata1a (GATA binding protein 1a)
- il4 (interleukin 4)
- lmo2 (LIM domain only 2 (rhombotin-like 1))
- fitm2 (fat storage inducing transmembrane protein 2)
- cd164 (CD164 molecule, sialomucin)
- optn (optineurin)
- marchf8 (membrane-associated ring finger (C3HC4) 8)
- trpv1 (transient receptor potential cation channel, subfamily V, member 1)
- ghrb (growth hormone receptor b)
- hbaa1 (hemoglobin, alpha adult 1)
- flt4 (fms related receptor tyrosine kinase 4)
- etsrp (ETS1-related protein)
- ednraa (endothelin receptor type Aa)
- rab1ab (RAB1A, member RAS oncogene family b)
- stab2 (stabilin 2)
- lbr (lamin B receptor)
- agt (angiotensinogen)
- manf (mesencephalic astrocyte-derived neurotrophic factor)
- rap1b (RAP1B, member of RAS oncogene family)
- osr2 (odd-skipped related transciption factor 2)
- havcr1 (hepatitis A virus cellular receptor 1)
- blvra (biliverdin reductase A)
- jdp2b (Jun dimerization protein 2b)
- tal1 (T-cell acute lymphocytic leukemia 1)
- clrn1 (clarin 1)
- tmem234 (transmembrane protein 234)
- ak2 (adenylate kinase 2)
- mafba (MAF bZIP transcription factor Ba)
- igfbp1a (insulin like growth factor binding protein 1a)
- slc11a2 (solute carrier family 11 member 2)
- ctsba (cathepsin Ba)
- csrnp1a (cysteine and serine rich nuclear protein 1a)
- gnrh2 (gonadotropin releasing hormone 2)
- tspan36 (tetraspanin 36)
- casp9 (caspase 9, apoptosis-related cysteine peptidase)
- cyp1a (cytochrome P450, family 1, subfamily A)
- pitpnaa (phosphatidylinositol transfer protein, alpha a)
- pmaip1 (phorbol-12-myristate-13-acetate-induced protein 1)
- tmod4 (tropomodulin 4 (muscle))
- trib3 (tribbles pseudokinase 3)
- p2rx4a (purinergic receptor P2X, ligand-gated ion channel, 4a)
- gna12a (G protein subunit alpha 12a)
